Compound: 1-NAPHTHYLAMINE
Species: Homo sapiens
Database: DSigDB
Evidence: PubChem bioassay activity

Targets (1):
- AHR (aryl hydrocarbon receptor): AhR Potency (uM) 10.8707 uM; AhR Potency (uM) 19.0796 uM; Potency 27.306 uM; Potency 27.4727 uM
